Organism: Homo sapiens
Source: miEAA, miRPathDB WikiPathways mature

microRNAs (91):
hsa-miR-519a-3p hsa-miR-543 hsa-miR-135a-5p hsa-miR-452-5p hsa-miR-429 hsa-miR-146a-5p hsa-miR-106b-5p hsa-miR-34c-3p hsa-miR-144-5p hsa-miR-106a-5p hsa-miR-199a-5p hsa-miR-34a-5p hsa-miR-93-5p hsa-miR-200a-3p hsa-miR-143-3p hsa-miR-3180-3p hsa-miR-628-3p hsa-let-7g-5p hsa-miR-5581-3p hsa-miR-7849-3p hsa-miR-7157-3p hsa-miR-497-5p hsa-miR-140-5p hsa-miR-154-5p hsa-miR-205-5p
hsa-miR-15b-5p hsa-miR-20a-5p hsa-miR-3180 hsa-miR-101-3p hsa-miR-19a-3p hsa-miR-449a hsa-miR-29b-3p hsa-miR-5089-3p hsa-miR-30a-3p hsa-miR-27b-3p hsa-miR-449b-5p hsa-miR-130a-3p hsa-miR-4720-3p hsa-miR-148a-3p hsa-miR-6737-3p hsa-miR-200b-3p hsa-miR-138-5p hsa-miR-582-5p hsa-miR-4783-5p hsa-miR-574-3p hsa-miR-323a-3p hsa-miR-145-5p hsa-miR-15a-5p hsa-miR-376c-3p hsa-miR-675-3p
hsa-miR-29b-1-5p hsa-miR-125b-5p hsa-miR-486-5p hsa-miR-5002-3p hsa-miR-503-3p hsa-miR-5008-3p hsa-miR-125a-5p hsa-miR-6889-3p hsa-miR-590-5p hsa-miR-17-5p hsa-miR-519b-3p hsa-miR-34c-5p hsa-miR-4296 hsa-miR-223-3p hsa-miR-4804-3p hsa-miR-30c-5p hsa-miR-135b-5p hsa-let-7a-5p hsa-miR-34a-3p hsa-miR-200c-3p hsa-miR-155-5p hsa-miR-139-5p hsa-miR-519d-3p hsa-miR-4708-3p hsa-miR-27a-3p
hsa-miR-19b-3p hsa-miR-3973 hsa-miR-8083 hsa-miR-4328 hsa-miR-4322 hsa-miR-519c-3p hsa-miR-4265 hsa-miR-144-3p hsa-miR-663a hsa-miR-370-3p hsa-miR-6816-5p hsa-miR-203a-3p hsa-miR-20b-5p hsa-miR-21-5p hsa-miR-196b-5p hsa-miR-181a-5p

microRNA set: TGF-beta Receptor Signaling
